RRS1 (Homo sapiens): relations recorded in MSigDB transcription factor motif sets

RRS1 has its expression controlled by ELK1; MEF2A; MYC.